Organism: Homo sapiens
Source: Harmonizome
Disease- or phenotype-causing gene mutations for heritable human diseases or phenotypes curated from biomedical publications

COL11A2 (deafness, autosomal recessive 53)
STUT2 (stuttering, familial persistent, 2)
DNAAF1 (ciliary dyskinesia, primary, 13)
GMPS, JAK2, KRAS (leukemia, acute myelogenous)
GFER (myopathy, mitochondrial progressive, with congenital cataract, hearing loss, and developmental delay)
PLAU (quebec platelet disorder; Quebec platelet syndrome (QPS) is a platelet granule disorder characterized by moderate to severe bleeding after trauma, surgery or obstetric interventions, frequent ecchymoses, mucocutaneous bleeding and muscle and joint bleeds. (Orphanet Rare Disease Ontology, Orphanet_220436))
CBL (noonan syndrome-like disorder with or without juvenile myelomonocytic leukemia)
STQTL10 ({stature qtl 10})
ATP6AP2 (?parkinsonism with spasticity, x-linked)
DFNB46 (deafness, autosomal recessive 46)
OTSC7 (otosclerosis 7)
ASPM (microcephaly 5, primary, autosomal recessive)
ASRT8 ({asthma-related traits, susceptibility to, 8})
MHS2 ({malignant hyperthermia susceptibility 2})
MRT11 (mental retardation, autosomal recessive, 11)
GJA1 (oculodentodigital dysplasia, autosomal recessive)
GATA1 (leukemia, megakaryoblastic, with or without down syndrome, somatic)
LARGE1 (muscular dystrophy-dystroglycanopathy (congenital with mental retardation), type b, 6)
APP (cerebral amyloid angiopathy, dutch, italian, iowa, flemish, arctic variants)
ITPKC ({kawasaki disease, susceptibility to})
CRB1 (pigmented paravenous chorioretinal atrophy; Bilaterally symmetrical chorioretinal atrophy, with accumulation of bone corpuscle pigmentation along the retinal veins. (Human Phenotype Ontology, HP_0007903))
DCDC2 (deafness, autosomal recessive 66)
DSG1 (erythroderma, congenital, with palmoplantar keratoderma, hypotrichosis, and hyper ige)
ESR1 ({breast cancer}; A thoracic cancer that originates in the mammary gland. (Human Disease Ontology, DOID_1612))
CDKAL1, HMGA1, IGF2BP2, RETN, SLC30A8 ({diabetes mellitus, noninsulin-dependent, susceptibility to})
DNAAF5 (ciliary dyskinesia, primary, 18)
CRYGD (cataract 4, multiple types)
ALS2 (primary lateral sclerosis, juvenile)
FUT3 ([blood group, lewis])
AGRP ({obesity, late-onset})

Collection: OMIM Gene-Disease Associations
